Disease: Asymmetric crying face association
Species: Homo sapiens
Database: DisGeNET, all sources
UMLS: C0431406
Class: Disease or Syndrome

Score 0.3 or more (10):
EYA1, ARVCF, COMT, GP1BB, RREB1, TBX1, HIRA, UFD1, SEC24C, JMJD1C

Score 0.1 to 0.3 (4):
KCNMA1, PIGN, CHD7, KCNMA1-AS1

Score below 0.1, mostly text-mined (11):
AR, BAX, CASP3, CMA1, CRYAB, DES, FASN, FOXO4, MMP2, MMP9, MIR122
